Organism: Homo sapiens
Source: GenCC gene-disease validity submissions

Genes (1):
- KCNMA1 (potassium calcium-activated channel subfamily M alpha 1): strong (autosomal dominant, Ambry Genetics); supportive (autosomal dominant, Orphanet) PMID:31152168

Disease: Liang-Wang syndrome
Identifier: MONDO:0032886
